Organism: Mus musculus
Source: Enrichr
Each entry lists genes associated with a phenotype.

## Heart Block MP:0010559
Genes: Gjc1, Rxra, Dmpk, Sh3tc2, Cacna1d, Nrcam, Nkx2-5

## Heart Right Ventricle Outflow Tract Stenosis MP:0010449
Genes: Gja1, Hhex, Ntf3, Trip11, Myh10, Megf8, Zfpm2

## Heart Valve Hyperplasia MP:0003958
Genes: Arsb, Cyp26b1, Tgfb2, Galnt1, Smad6, Slc6a4

## Hemochromatosis MP:0005638
Genes: Trf, Hjv, Tfr2, Hfe, Slc40a1, B2m, Cp

## Hindlimb Oligodactyly MP:0014281
Genes: Ncoa6, Gas1, Zbtb16, Nabp2, Pitx1, Rspo2, Hoxa13

## Hypergranulosis MP:0009600
Genes: Gsdma, Ctsl, Krt2, Hr, Ahr, Krt10

## Hypermyelination MP:0010050
Genes: Csf1r, Cntnap1, Ddit4, Epb41l3, Akr1c6, Chd7, Susd4

## Hyperresponsive MP:0001400
Genes: Gabrb3, Gabra1, Htt, Maoa, E2f4, Slc25a12, Gphn

## Hypoactivity MP:0031392
Genes: Zic3, Mdfic, Rps9, Tbc1d7, Adcy3, Sf3b1

## Hypoplastic Trabecular Meshwork MP:0004223
Genes: Bmp4, Foxc1, Foxf2, Cyp1b1, Prss56, Lgr4

## Hypospadia MP:0003124
Genes: Efnb2, THUMPD3-AS1, Fgf10, Sp8, Ephb2, Fkbp4, Hoxa13, Fgfr2

## Ileum Inflammation MP:0009482
Genes: Fermt1, Il4, Inpp5d, Muc2, Il13, Tnf, Agr2

## Impaired Active Avoidance Behavior MP:0012293
Genes: Cacng8, Nfix, Wwc1, Gpr88, Ntm, Gripap1

## Impaired Branching Involved In Bronchus Morphogenesis MP:0011028
Genes: Mycn, Shh, Itga3, Fgf10, Nkx2-1, Tcf21, Hoxa5

## Impaired Complement Alternative Pathway MP:0002472
Genes: Cfd, Cpb2, Cfi, Masp1, Cfp, C3, Cd55, Cfb

## Impaired Complement Classical Pathway MP:0002473
Genes: Ighm, C9, Prkdc, Cfp, Jchain, Cd55, Cfb

## Impaired Fibroblast Cell Migration MP:0011707
Genes: Cyld, Map3k1, Arpc3, Wdpcp, S1pr1, Zyx, Mtss1

## Impaired Gastric Peristalsis MP:0009854
Genes: Mir10b, Clmp, Cckbr, Npr2, Nos1, Slc18a2

## Impaired Gluconeogenesis MP:0030973
Genes: C1qtnf5, Pik3cb, Crtc2, Agpat1, Bmal1, Atf4, Clock

## Impaired Granulocyte Bactericidal Activity MP:0005074
Genes: G6pc3, Syk, Plau, Ncf1, Cd47, Pglyrp1

## Impaired Mammary Gland Growth During Pregnancy MP:0012075
Genes: Lbh, THUMPD3-AS1, Anpep, Dgat1, Tnfaip3, Igfbp7, Skil

## Impaired Muscle Contractility MP:0000738
Genes: Clip3, Ryr3, Ryr1, Cacna1s, Nbea, Atp1a1

## Impaired Placental Function MP:0006372
Genes: Med1, Rtl1, Hand1, Ncoa6, Krt8, Mapk14

## Impaired Polar Body Extrusion MP:0014443
Genes: Clspn, Vrk1, Fmn2, Hormad1, Zar1, Lsm14b, Meikin

## Improved Righting Response MP:0002863
Genes: Faah, Taok3, Usp46, Bace1, Eps8, Shank2

## Increased IgG2c Level MP:0008896
Genes: Il4, Pycard, Cd274, Cd79a, Nlrp6, Rgs13, Dlk1

## Increased KLRG1-positive CD4-positive, CD25-positive, Alpha-Beta Regulatory T Cell Number MP:0013433
Genes: Arhgef1, Cog6, Il27, Arpc1b, Sik3, Bach2

## Increased KLRG1-positive NK Cell Number MP:0012767
Genes: Ncf2, Tmem127, Arhgef1, Cog6, Clpp, Bach2

## Increased Ly6C Low Monocyte Number MP:0013025
Genes: Cxcr2, Tmem127, Arhgef1, Herc1, Clpp, Wac, Trappc9, Bach2

## Increased Ly6C-positive NK T Cell Number MP:0013679
Genes: Nub1, Arhgef1, Gmds, Sik3, Rhobtb1, Asb2

## Increased T-helper Cell Number MP:0013763
Genes: Pstpip1, Klhl6, Duoxa2, Col10a1, Pip4k2c, Clock, Psmb11

## Increased Activity Of Parathyroid MP:0003432
Genes: Pkd1, Vdr, Xdh, Gc, Il6st, Cdc73, Phex

## Increased Aerobic Running Capacity MP:0003060
Genes: Cd163, Actn3, Hbb, Hba-a1, Calm1, Slc25a25

## Increased Allantois Apoptosis MP:0003891
Genes: Pagr1a, Tjp1, Daxx, G6pdx, Ddx11, Tbx4

## Increased Amacrine Cell Number MP:0008105
Genes: Barhl2, Atoh7, Cdkn1b, Dscaml1, Epor, Pou4f2

## Increased Aorta Wall Thickness MP:0010996
Genes: Lmna, Efemp2, Cul3, Eln, Ltbp4, Tgfbr1, Fbn1, Tgfbr2

## Increased Astrocyte Number MP:0012065
Genes: Cbs, Map2k1, Cd81, Mir592, Pten, Taco1

## Increased Brain Tumor Incidence MP:0009277
Genes: Rb1, Smarcb1, Cdkn2a, Msh2, Ndrg2, Bub1, Trp53

## Increased Cardiac Muscle Cell Glucose Uptake MP:0030018
Genes: Epm2a, Fabp3, Lmbrd1, Thrb, Plin5, Txnip, Cd36

## Increased Cell Nucleus Count MP:0003707
Genes: Lats2, Spart, Ttyh1, Cdca8, Nsmce2, Cep55, Pfn1, Aurkb


Collection: MGI Mammalian Phenotype Level 4 2024
